Organism: Homo sapiens
Source: Harmonizome dataset ENCODE Transcription Factor Binding Site Profiles (part 1 of 2)
Set type: transcription factor binding site profile
Association: gene-transcription factor binding site profile associations by binding of transcription factor near transcription start site of gene in cell line
Measurement: transcription factor DNA-binding by ChIP-seq

Genes (3299):
CCN1, EIF2B4, SNORD111B, PUM2, ACAD10, FST, ATP5MC2, GGACT, MIR3678, SFTPA1, ESS2, NCALD, RSF1, CDRT15P3, SH3GLB1, SERF2, FZD8, PHACTR4, PHLDA1, PCDH8, SERPINE2, GATA6, HES4, TPD52L1, GASK1B,
KDM7A, ZNF341, TELO2, BRPF3, WNK1, POLR3E, PLCB2, RBBP5, PCDHA4, LRRC49, MYO18A, IGFBP3, SNAI2, GAREM1, SMARCD1, MESP1, SGPL1, PHF7, ESRP1, NCOA4, ZFP91, YLPM1, CPE, GRIN2A, BBS12,
IRF8, KRTAP5-10, KIRREL1, SPICE1, MIR4784, ZHX2, MIR3197, POLR2J4, NFIB, RNU5E-1, RPL26L1, ZNF282, PPP2CB, PTPRD, CDH22, RNF126, LOC100505978, PEG10, SLC48A1, BEND3, CAV1, NTS, MGC16025, SYMPK, LCN8,
HCN1, ZNF416, FOXO1, ZNHIT2, RPS29, ZNF829, MINAR1, MYCNOS, ZNF3, ZNF354A, NECTIN2, FOXS1, PHLPP1, PDE11A, RPL32P3, SRD5A3, MIR369, FUCA1, UGT1A5, ANKRD46, CSNK1A1, CT62, SLC6A6, CEP120, KCNA1,
PRSS12, SELENOM, SNORA17B, NME3, PLXNB3, APOE, RGCC, POMK, LINC02210, GNAS-AS1, LINC00466, UBALD1, PARP14, DGKA, WDR25, OR3A4P, ESPN, PFKFB4, PSMD9, GATM, ELOVL4, PTPRK, TESMIN, IL27RA, XTBD1,
P2RX4, NCEH1, SNX19, GBA1LP, LINGO1, SIRT5, CLDN2, STMP1, ZNF503, LOC150935, AOC2, FTCDNL1, LOC339568, ATXN7L3B, PRSS56, TRPC7, C1orf56, AHSA1, AHCY, COG1, RPS26, TLR5, QPCTL, EXD3, BAZ2A,
ATP2B4, FAM133B, STPG1, DARS2, PLCD3, RGS4, MYCN, H3-3B, SLC30A1, PYGB, TAS2R38, BNIP2, AKR1C2, SNX18, SMPD4, MIR1915HG, LCOR, RXRA, ITGA6, METTL25B, TRAM2, BEX5, LINC02716, SLC39A13, HOXA10-HOXA9,
COPS5, AQP3, MAP7, PAX2, CA1, RERG, ATP6V1A, LDAF1, MED20, SH2D4B, CASKIN1, MIR4738, LOC284950, FBXO11, PRPF40A, NECTIN1, FDXACB1, SLC9A1, MIR3960, RHOQ, MIR3939, IL6R, H6PD, NOL4, GPR160,
MIR675, SCUBE2, DMAC2L, GBA3, SOD2, APOBEC1, TUBA1B, FAM171A1, PLXDC1, IQCN, PSMG2, BOLA3-DT, ISY1-RAB43, THBS3, MAN2C1, TTC33, SRRM4, NR4A1, CYREN, LSM11, APOA5, SORT1, SLC2A13, ZBTB34, NECAB2,
JRK, USB1, CXorf58, B4GALT4, MGC12916, IDH1, COX6A1, SRPX, CPSF1, BCL2L1, BNIP1, MAP2K7, SGMS1, ZSCAN20, SLC9C1, QRFP, SOD3, INSYN2A, POLR3A, MEAK7, TRABD2A, GDF1, ADCY4, MC5R, NKAIN2,
CPNE2, MOB3A, GIMAP5, TCAM1P, XXYLT1, SYCE3, KHK, ZNF568, FREM2, CDC42EP2, STK4, TOMM22, TSHR, GALNT4, LINC00574, KCNB1, NPAS2, SNORA7A, MIR3158-2, SUSD6, EXOSC6, FAM199X, INSM1, MIR3124, CTHRC1,
KCND3, LOC729966, EIF2S1, TMC4, COL14A1, RBIS, SPECC1, NEURL1B, NOC3L, PAXBP1, CLSTN2, SLC16A14, SMNDC1, FES, ERBB3, NPY1R, RPL36, KCNH1, CREM, PCDH1, SCAND1, ZNRF1, ROR2, AMPH, LZIC,
CD164, MIR3131, TNFAIP2, LOC728743, SSH2, MIR548Q, TRPC4, PPP1R3B, COL20A1, WFDC3, RASD1, RWDD3, MIR17, WWOX, ADAM15, CHRNA7, IARS1, SLC35E4, SLC24A3, POLR2C, BOD1, SVIL, SLFN5, RBPJL, LOC401463,
TESC, TLR3, NME9, TRMO, TLE3, PENK, MIR4443, TTLL4, RNLS, DHRS7, CTXN1, ZSCAN2, BLVRB, PCDHA5, KMO, TM2D3, PTPRT, PHAX, SMOC1, PKN1, GBX2, MIR101-1, INTS7, RPS15, CCDC63,
LRRC3, MC3R, COQ10A, THOC5, DNMT3A, LRATD1, TSPAN2, MRPL39, MIR33B, NUSAP1, MIR3663, ADCY5, PLK2, NEDD4, AJUBA, RGS3, NRGN, INPP4B, PLEKHA3, SNORA71E, CNOT11, STAG2, MIR129-1, MIR138-1, ZNF808,
API5, LSMEM1, SMIM5, PCDHGA9, SACK1H, LRRK1, PLEKHG2, TPR, PPY, PTRHD1, MTHFS, ZNF572, PCDHGB7, TM4SF18, ANKMY1, DIP2B, LINC00229, PPA2, RABAC1, ALG10B, IQGAP2, CCDC73, IDUA, AARS2, FMO4,
ATL3, ATP7A, MIR4324, HNRNPLL, SEMA6A, RAP2C, TBX3, MAP3K15, B3GNT7, ECI1, CD209, ELMO3, HOXA5, ASB9P1, RUSC2, SYT17, DISP3, RAMP1, FOXA2, HSPA2, TP53, SPEG, CXCL12, ERLIN2, LOC100505622,
EPHB1, TMC7, MIR1245A, ANKRD19P, C1QL3, MIR548A2, CHPF, NUGGC, MIR17HG, VEGFD, HDAC5, AIPL1, RALGDS, MEX3B, STRA13, GSTT1, PAIP2, MIR4787, NUDT19, PLAC9, PCDHB16, CACNB3, CDC34, ABHD14A, GUSBP1,
NEK7, DEF6, CAB39, KRTCAP2, SOS1, NDUFAB1, MIR630, PITPNC1, UBE4B, ZBTB11, PCBP3, MIR145, ANKRD6, CD8A, PRND, MREG, EMB, RAB3IP, FRMD6-AS1, FAM220A, ORAI1, KLHDC8B, SLIRP, SLC23A3, LOC100506474,
SDF4, ARL5C, EHD3, CEP135, FAM3C, ABCB8, ITGA10, ZNF580, BDH2, TM7SF3, DNER, KCNK5, LOC642852, B3GALNT2, EFHD1, SCAI, RPL36A-HNRNPH2, NME1, CYB5A, CRKL, TTC19, TMEM179B, RPL26, JMJD6, PSMD6,
PRAME, PCBD2, SLCO4C1, RAD52, STX16-NPEPL1, SPINK7, DEPDC1B, WASF1, TMEM161A, ATAD2B, ELAVL3, CREB5, LOC285626, LHB, TMEM114, PCDHA11, ACCS, TGFB1, RAPGEF3, TIMCC, CHP1, TXNDC9, DNAJC22, COL6A4P1, RABGGTA,
MAP2, EXD1, PYM1, METTL23, NEK8, ARG2, BAIAP2L1, SEC14L5, WSCD2, TLR10, CARINH, LYSMD3, PCDHB4, MAGEH1, NTAQ1, TACR1, WHRN, STAG1, ZFTA, TMSB15B, BCR, GLOD5, SENP3-EIF4A1, ANKRD36, SCARNA2,
MYOG, RNU5D-1, RPL36A, STOML1, GPRIN1, SH3GL1, TMBIM4, CRY1, RAB27A, ACY1, LTBP2, CDC73, LYPD6B, MIR4678, USF2, HEYL, SLC2A4, ASTL, APOD, IMP3, LETMD1, MIR4686, HIPK2, TOMM6, RBM46,
DYNLL2, KLF5, PNISR, SCAP, ATOSB, CCDC59, PIGO, SRSF8, TMT1B, P3H4, MAML2, RRS1, LYRM9, GABRA5, TLR1, MGC72080, CHRNA1, SNORD36A, ZSCAN10, IRGM, SH3BP5L, SPRR1B, TYW1, NPDC1, DCLK3,
AHSG, ETS2, HAX1, BEND6, ARF5, CIB1, CDC42EP4, TLE1, CAMLG, CHST13, CRB2, RPRM, HCG4, NFKB2, SLC7A7, FBXO43, MIR4782, DDX23, DCAF5, TBC1D21, NRXN2, HYAL2, ZNF593, CCDC39, PRICKLE4,
MYH16, SFR1, FGF7, C1R, ASF1B, LSM4, RBM17, NRARP, ALG3, ZFAND4, MIR770, DKK2, DEF8, KIF1B, ADCK5, ROBO2, RNF139, FAM217B, OR4N5, BHLHE40, SOAT1, PIM2, CES3, ARL6IP1, TCP11,
PLEKHA7, CXorf66, RASGEF1A, NDUFB11, RAB13, CENPB, INSL6, KDM3B, TTC13, MIR92B, CEACAM5, TDRD7, HCG25, VSTM2L, LIX1, TMEM64, MARK1, GAREM2, ATP6V0D1, ANKRD10, CLU, CREB3L2, ALG5, LRATD2, KAZALD1,
CCDC175, TEDC1, LCAT, MIR410, LINC00226, HOMER3, DPP8, MIEN1, RBM15B, EIF5B, ZNF491, ZNF594, UBE2Q1, GUSBP5, PPP1R13L, STYK1, TRIM5, PRKAB1, ALPL, ZFP36L1, JMJD8, MT1IP, LYPD6, ACSM1, DKK1,
RPL41, TLCD1, CDC42EP1, DDAH2, GGA1, STK26, MIR615, ZNF385D, EFNB1, EIF2D, LOC283194, CHMP4C, CYB561D1, C15orf40, SLC31A2, LMOD1, DNPEP, CASP10, MTHFD1L, CACNA1S, MIR24-1, CORO2A, KCNJ3, KCNJ8, SEPT5-GP1BB,
UNKL, CCR1, MIR130A, TBC1D4, QSER1, SLC34A1, OVCA2, ZBTB33, MIR1224, SPATA24, BGN, CLCF1, GAS1, ARHGAP26, MATN2, C1orf52, IRS2, CBLL1, GPR37, ANKRD53, APMAP, JADE2, MECOM, ANGEL1, FAM8A1,
DIRAS2, ZBBX, CDAN1, RASGRP2, MEST, SIX5, GHR, PABPC1, PPP1R3E, RPS6KA1, FBXO6, H2BC26, AMIGO2, GLI1, KIFAP3, EHD2, ARID2, ELFN2, MARF1, SLC5A5, H3P6, GATA3, MGC16275, IL19, TSSK3,
SLC25A1, TP53BP2, SLC12A5, STPG2, ZNF746, RYR3, WNT7B, RPL38, PAX9, CDC37, CD160, AQP6, ERCC5, TPM4, RAB8A, CDC42BPG, B3GALT6, CNNM2, TSC22D2, PTH2R, ZMYM2, RSKR, MIR200C, UBR7, IVNS1ABP,
COIL, SUGCT, ADAM12, DAB1, PRIMA1, TACR3, CHCT1, HERC5, PPM1J, PRSS35, SNW1, EFNB2, BRF2, LUC7L2, PTTG1IP, HAO2, DPY19L1, TPD52L2, PCDHGA12, PEX26, FLRT2, RPN2, BATF2, PIGH, HOXA10,
ARL15, SAAL1, SCN3A, SLC33A2, CYP46A1, GPX8, LOX, BATF3, H2AC20, WARS1, CEMIP, ACSS2, PHTF2, GNPDA1, N4BP2, MSL3, SOHLH1, GMIP, ODR4, C2CD4A, PRPH, GPR68, COMTD1, CASP6, FLJ45513,
BHMT, TMEM44, RRP1, FANCI, MEGF11, BLTP2, ABCD4, THRB, BYSL, FAM184A, MARCHF2, PRPF18, KIFBP, SLC4A8, UBE2G2, GALNT18, KCNK13, TLCD4-RWDD3, NTRK3, MYH7B, MS4A6E, CLPB, DHX34, SACK1D, CD6,
CRYBB2P1, NOXA1, MIR1229, R3HCC1, SHROOM1, COL13A1, MIR2861, PIR, ZNF398, EIF2S3, IZUMO4, RTL9, APOBEC3B, NPR3, MAGEL2, RNF216, KAT5, FATE1, PDS5B, FIBP, TSC22D3, NUDT15, LRRTM3, LRRN3, YAF2,
GCLM, XRCC5, JUN, BPI, B3GAT2, PRMT1, MED13, KDELR1, CCDC171, OR2T1, FGFBP2, KIF26A, TIMM22, PSMD3, PCDHGB2, PRDM8, TCN2, SNORD126, SOCS2, SPRYD7, SPOCD1, RAVER2, VPS13C, NES, CEACAM1,
PIGC, EID2, RRBP1, TBX1, RARS1, SH2D4A, RGS7BP, LTB4R2, RTN4RL1, PTP4A2, ST6GALNAC5, LPAR1, TBC1D14, CD1B, N4BP2L2, DTX4, ARRDC3, COL27A1, BCL2, RFFL, RPL39L, RDH5, BACE2, HGSNAT, SNTA1,
GUCY2EP, NLE1, IRAG1-AS1, IL1RAPL2, MIR4757, GRPR, BACC1, JAG1, LOC391322, TSSC4, CRACR2A, CDKL4, TNFAIP3, SEPTIN4, FAM194C, TASOR2, LZTR1, LOC100130950, EPHA4, PPP3R1, EDAR, THADA, PRNT, RBM45, CFAP52,
ZRANB2, LOC284009, ZNF702P, ATP8B2, ZNF142, CPED1, ARHGAP27, BCRP2, RPSA, SMIM8, ZDHHC22, ADGRB2, MIR4687, E2F3, CDKN2B, SLC35B2, GALNT13, SDC2, SEMA3C, ZFP42, RNF7, TCERG1L, UBE2L6, ALDH5A1, MIR567,
PVRIG, HTR1E, NPFF, NDUFAF6, CEP104, MIR4645, PRMT5, IGFBP6, ABCA15P, STEAP1, RXFP3, PLRG1, ANKRD52, ING5, PTMS, SSTR5, RTP3, MAN2A2, NPY2R, ARTN, COL23A1, UBFD1, LOC100505666, MARCHF7, CHD9,
ESCO1, FRS3, ESAM, LPCAT4, RND3, CHST11, RPGR, MYOF, MRGPRF, SPEF1, PRPF6, UROC1, ENTREP2, ELF5, METTL25, DTD1, DHRS4, TGM2, NAPA, TNFAIP8, ZYX, GAB2, PDGFRA, BCL11A, MIR4652,
PCDHB2, CORO1C, TOMM5, PCDHA3, EGR2, MERTK, PIEZO1, PEX10, PLXNA2, SPP1, NEURL3, RADIL, ISY1, FXYD3, NPR1, SEC13, OSGEPL1, MYEOV, SLC25A48, NRN1L, MIR4739, GLTP, USO1, ZCCHC4, SPSB4,
SLC9A7, GDF15, PCDHB9, MIR449B, TIPARP-AS1, OR2L13, SIK2, GDPGP1, IGF2, NDST3, MYRF, VPS37D, EIF4EBP1, DYSF, MAN1C1, TIMM44, NMB, GADD45B, PTDSS2, RRP9, HCN2, TNNI2, TOMM40L, P4HA1, CCDC87,
TMEM266, RPP25, MIR1238, TAFA4, BPTF, BOLL, DECR1, SIRT4, CEP85, ARAF, RPLP0, ZNF783, PCNA, DAAM2, CACYBP, ENDOG, MYO15B, UPK2, SLC26A2, C1QC, GPR142, MIR191, IL27, SH2B1, MCM3AP-AS1,
DOCK8, PCDHGA10, MAP4K5, FERMT2, CUTC, CCDC142, SNORD1C, NHSL1-AS1, CTSL, PPM1H, NYAP1, NRF1, SECISBP2, FAM225A, TRIB2, APOO, APBA3, SEPTIN2, WDR38, SCN5A, LOC100507501, ADAMTS17, DUSP13B, LRCH1, SFN,
EGR1, CENPL, MISO1, C3orf49, MIR4709, DPP3, TUBB2A, ITGA1, EXOG, ABCD2, TESK1, PSMF1, MIR409, MIR759, PITPNM1, CT45A1, RAD51D, ST6GAL1, NCOR2, GK5, MIR449A, RHOV, GDAP1L1, RGS6, GAS2L1,
FRK, PRUNE1, MIPEP, FGF1, UST, MARCKS, EIF3F, HS3ST1, NCBP3, CSNK1G1, CDC42SE1, SPATA20, TTC5, F2R, INHBE, BTC, PEAR1, HBQ1, DDX20, STX3, FBXW5, MAFA, SNORA24, NUP210P1, MTERF1,
LOC154449, VIP, MIR320B1, ITGAE, HPX, RGS9, RNU4ATAC, VDR, ATMIN, SDK2, TEX264, SLC2A10, NME4, ADSS1, LOC554223, ATXN1, ST3GAL5, CEP70, FBXO4, CLUL1, CNTFR, VKORC1, MIX23, KIF27, LPCAT3,
CRLF3, WNT9A, USP15, NDUFA6, APP, FOXA1, FNTB, KLK10, TMEM141, FLJ33534, CDC20B, PDS5A, HPCA, CPS1-IT1, ANKLE1, SYT8, LINC02870, CATSPERG, ADRM1, KLHL9, MAPK14, P4HTM, UQCC2, SATB2, TCEA2,
EEF2K, SLC39A14, COL8A2, MICAL3, GPER1, UMODL1-AS1, CEP162, FERMT3, PPP6R2, NRP1, C12orf42, DOC2GP, DPH7, IPO9, AP5S1, GLP2R, LOC81691, CDS2, LRFN2, HMGB3P1, NSG2, LOC113230, CFAP68, MRPL23, HIF1AN,
BARX2, OPN5, ADAM32, TEDDM1, FIS1, ZNF821, SSBP1, ZNF576, PLEKHG4, SNORD139, CCR5, APOB, LRRC37A3, RPS20, RAB5IF, KRTCAP3, PARP3, MIR614, PCDHGA11, HIBCH, DSEL, MCTP1, ECHDC2, ARHGEF16, RPL27,
GRWD1, ITLN2, CSK, LOC100190940, SH3KBP1, PCDHB14, SPR, FBXO38, RBM4B, SPSB2, CCDC144BP, LOC286190, ISG20L2, MARK2P9, CCDC85B, P2RY11, SEMA3G, MIR4761, STX8, ERCC4, CABP1, NEURL2, CD274, CYC1, CTSA,
DBIL5P, CDC20, NPR2, YY1, DNPH1, SP1, CENPN, RRAGB, C1RL-AS1, ATP5ME, SLC22A23, KLC2, ELL3, PCDHA2, CEBPA, LMTK2, PAIP1, APBB2, LRRC34, LCE1F, ELOVL2, MPLKIP, PKNOX2, MPZL1, COL12A1,
MTMR4, TNFRSF21, CERS1, SPINK2, MIR4695, MED4, TRAPPC5, PKP4, HSD17B14, CATIP, TRIM45, LRP4, ATP5MJ, CIMIP5, MIR3185, CCN3, SP9, SFTPA2, LOC643542, MRPS12, ARL6IP6, JADE3, OSGIN1, ST13P4, EEF2,
DNASE1, PCNP, SPAG1, DIAPH1, RPL5, MRPS2, MIR153-1, NIP7, SF3A3, HTRA4, GEMIN4, CCDC184, SNAI3, IFT46, SFMBT1, MIR601, KCTD18, SRGAP1, EARS2, NEK5, MIR412, ENOX1, TCEAL1, MRPS33, SYS1,
SCNN1G, PTPRU, LRRC59, SLC29A3, MORF4L1, CETN4P, ARL2, TMEM51, ABTB3, AAAS, GDF5, RASIP1, MOV10, TMEM95, SMIM29, PABPC1L, DECR2, CEACAM8, HERC6, SNORA70, BAMBI, KIFC2, TUFM, PPP1R14D, PINK1,
ALDH7A1, ELAPOR1, TEX55, PEX5, NUS1, PLCL1, BCO2, WDR73, PPARG, INKA1, BCAM, CATSPERZ, MTRES1, GHRLOS, CTCF, KLHL22, PINX1, KCND1, SMTN, POGLUT2, RGMA, FAM162A, SLC36A1, NOM1, MZT2B,
TTLL12, RASAL1, PIERCE1, MIR3158-1, STRA8, VPS36, CLASP2, MIR4291, NR2C1, TIGD2, DCTPP1, SNX17, PSG11, PLK3, TMEM74B, ALOXE3, MIR425, TRIM47, NBN, STK17A, DLK2, TMEM51-AS1, ELP6, HPCAL1, USH1G,
NNAT, XYLB, MIR148B, OPTN, AP4E1, GPR108, ZNF777, EPHB3, AGRN, MAPK8IP3, MIR3654, PSMB7, AFTPH, COXFA4L2, IL17D, PTGS2, CLCN2, MARK2, HARBI1, IGFBP4, PPP2R5E, NFASC, NUDT17, KCTD6, GLIS2,
PDE4A, OR3A1, HM13, LOC728084, MS4A8, NT5C, FBXO34, MIR484, SERPINA7, MIR124-3, FGF8, PPOX, EPHX1, GALNT14, VEGFA, CCDC148, KL, DUSP1, SLC22A8, GOSR1, BCS1L, DRC12, FAM171A2, PCDHGA2, COLCA1,
EHD4, RGL2, CDC50B, RNF43, DSN1, LOXHD1, TMEM121, KHDC1, TMEM60, S100A1, PDE5A, SNORA17A, SOFU1, LRP11, FIMP1, PSMD1, MYLIP, H2AZ1, DLL4, TAS1R1, AFP, MB, IL20, CAPRIN2, ZNF639,
ZPBP, IGFBP5, HLCS, ZNF319, MTDH, DCXR, BIRC7, EPHB6, IFT38, SEMA5A, FAM124A, SPART-AS1, WNT1, WSCD1, SMG7-AS1, ZSCAN25, C1orf220, SLC25A5, LRRC71, SLC14A2, MARCHF5, MIR3651, LPXN, NMNAT1, TBX6,
BOLA3, CASTOR1, LOC100133286, GAA, ANP32B, GABRB1, TRIM46, MIR4677, TBC1D10A, OMP, CDYL2, DUSP16, LOC100507600, LRIG2, SNHG11, POU2F2, ACTR1B, GPATCH4, SLC25A5-AS1, C9orf163, CDK5RAP3, PSTPIP2, XKR8, NTRK2, VNN3P,
CCDC110, PCDHA6, CCS, TSLIG3C, WRNIP1, SAA3P, MIR4488, BCL6B, ALK, H4C16, EBF2, ARL2-SNX15, RTN4R, ZNF833P, ELMOD2, REEP5, CD14, EPHB4, MEGF8, MIR1181, MTHFD2, MIR769, RBM24, FCHSD2, C11orf86,
GDPD3, SLC4A9, POP7, LINC01551, SARS2, LOC339593, LIG3, DGAT1, GAD1, KIT, EFNA4, EPC1, ZNF251, DDX18, MIR4672, EPB41L4A, PTPN6, VAV2, CCL8, ADRA2A, PLEKHJ1, CTNNA3, CARM1, MRPL54, PRKAG1,
GALK1, ARHGAP22, ZFP91-CNTF, VIPAS39, BAK1, PCDHGB1, VMO1, FXYD7, AGBL3, ISCU, MAPKBP1, LOC648691, NMT2, PCDHGA4, PRKCH, AP3B1, ZNF616, CREG2, PRKAB2, CFAP157, IL12B, SPTB, CXCR1, SDHAP3, CRABP2

Gene set: CTCF_MCF-7_hg19_1
